Decreased double-negative T cell number
Homo sapiens, Human Phenotype Ontology gene annotations

Abnormal decrease of double negative (DN) CD3+CD4-CD8- T cells, measured as percentage of total CD3+ T cells in the blood, compared to a reference range for a given sex and age-group. These are usually measured within the TCR alpha/beta positive population.

Identifier: HP:0031401
Synonyms: Reduced proportion of CD4-negative, CD8-negative T cells
Parent terms: is a Abnormal double-negative T cell proportion

Genes with this phenotype in their diseases (1):
- FOXP3 (forkhead box P3): Immune dysregulation-polyendocrinopathy-enteropathy-X-linked syndrome (ORPHA:37042, frequent)
